Gene list: Congenital disorder of glycosylation
Species: Homo sapiens
Database: Enrichr library Jensen DISEASES
Set type: genes associated with a disease
Resource: http://diseases.jensenlab.org/

Genes (41):
- VMA22 (vacuolar ATPase assembly factor VMA22)
- COG1 (component of oligomeric golgi complex 1)
- B4GALT1 (beta-1,4-galactosyltransferase 1)
- COG7 (component of oligomeric golgi complex 7)
- SLC35A1 (solute carrier family 35 member A1)
- SRD5A3 (steroid 5 alpha-reductase 3)
- SSR4 (signal sequence receptor subunit 4)
- ALG1 (ALG1 chitobiosyldiphosphodolichol beta-mannosyltransferase)
- COG4 (component of oligomeric golgi complex 4)
- MPDU1 (mannose-P-dolichol utilization defect 1)
- DPM3 (dolichyl-phosphate mannosyltransferase subunit 3, regulatory)
- COG5 (component of oligomeric golgi complex 5)
- ALG11 (ALG11 alpha-1,2-mannosyltransferase)
- ALG9 (ALG9 alpha-1,2-mannosyltransferase)
- DDOST (dolichyl-diphosphooligosaccharide--protein glycosyltransferase non-catalytic subunit)
- MPI (mannose phosphate isomerase)
- ALG2 (ALG2 alpha-1,3/1,6-mannosyltransferase)
- MGAT2 (alpha-1,6-mannosyl-glycoprotein 2-beta-N-acetylglucosaminyltransferase)
- COG8 (component of oligomeric golgi complex 8)
- VMA12 (vacuolar ATPase assembly factor VMA12)
- STT3A (STT3 oligosaccharyltransferase complex catalytic subunit A)
- RFT1 (RFT1 glycolipid translocator homolog)
- PMM2 (phosphomannomutase 2)
- ALG6 (ALG6 alpha-1,3-glucosyltransferase)
- B3GLCT (beta 3-glucosyltransferase)
- CAD (carbamoyl-phosphate synthetase 2, aspartate transcarbamylase, and dihydroorotase)
- DOLK (dolichol kinase)
- NUS1 (NUS1 dehydrodolichyl diphosphate synthase subunit)
- ALG3 (ALG3 alpha-1,3- mannosyltransferase)
- COG6 (component of oligomeric golgi complex 6)
- ALG8 (ALG8 alpha-1,3-glucosyltransferase)
- DPM1 (dolichyl-phosphate mannosyltransferase subunit 1, catalytic)
- TMEM165 (transmembrane protein 165)
- DPAGT1 (dolichyl-phosphate N-acetylglucosaminephosphotransferase 1)
- ALG13 (ALG13 UDP-N-acetylglucosaminyltransferase subunit)
- PGM1 (phosphoglucomutase 1)
- SLC39A8 (solute carrier family 39 member 8)
- SLC35C1 (solute carrier family 35 member C1)
- DPM2 (dolichyl-phosphate mannosyltransferase subunit 2, regulatory)
- STT3B (STT3 oligosaccharyltransferase complex catalytic subunit B)
- SLC35A2 (solute carrier family 35 member A2)
